# Beta-1,4-n-acetylgalactosaminyltransferases (B4GALNACT)

Organism: Drosophila melanogaster
Source: FlyBase gene groups

Members (2):
- beta4GalNAcTA (beta1,4-N-acetylgalactosaminyltransferase A)
- beta4GalNAcTB (beta1,4-N-acetylgalactosaminyltransferase B)

Identifier: FBgg0001309
Parent terms: subgroup of N-acetylgalactosaminyltransferases (GALNACT)
